# TG(22:4(7Z,10Z,13Z,16Z)/20:2n6/22:5(4Z,7Z,10Z,13Z,16Z))

Organism: Homo sapiens
Source: Harmonizome dataset HMDB Metabolites of Enzymes
Set type: metabolite
Association: protein-metabolite associations by manual literature curation
Measurement: association by literature curation

Genes (34):
- DGAT1 (diacylglycerol O-acyltransferase 1)
- CD36 (CD36 molecule (CD36 blood group))
- LIPC (lipase C, hepatic type)
- LIPA (lipase A, lysosomal acid type)
- MTTP (microsomal triglyceride transfer protein)
- CPT1A (carnitine palmitoyltransferase 1A)
- LIPF (lipase F, gastric type)
- APOE (apolipoprotein E)
- MOGAT3 (monoacylglycerol O-acyltransferase 3)
- CPT1B (carnitine palmitoyltransferase 1B)
- APOC3 (apolipoprotein C3)
- CEL (carboxyl ester lipase)
- SLC27A1 (solute carrier family 27 member 1)
- MGLL (monoglyceride lipase)
- APOA5 (apolipoprotein A5)
- CETP (cholesteryl ester transfer protein)
- PNPLA3 (patatin like domain 3, 1-acylglycerol-3-phosphate O-acyltransferase)
- DGAT2 (diacylglycerol O-acyltransferase 2)
- CES1 (carboxylesterase 1)
- APOB (apolipoprotein B)
- MOGAT1 (monoacylglycerol O-acyltransferase 1)
- APOA4 (apolipoprotein A4)
- PLB1 (phospholipase B1)
- CPT2 (carnitine palmitoyltransferase 2)
- PNLIPRP1 (pancreatic lipase related protein 1)
- MOGAT2 (monoacylglycerol O-acyltransferase 2)
- LIPG (lipase G, endothelial type)
- PNLIPRP2 (pancreatic lipase related protein 2 (gene/pseudogene))
- LPL (lipoprotein lipase)
- LIPE (lipase E, hormone sensitive type)
- P4HB (prolyl 4-hydroxylase subunit beta)
- APOA1 (apolipoprotein A1)
- PNPLA4 (patatin like domain 4, phospholipase and triacylglycerol lipase)
- PNLIP (pancreatic lipase)

Link: http://www.hmdb.ca/metabolites/HMDB54794
